Organism: Canis lupus familiaris
Source: Gene Ontology annotations
Aspect: biological process
Evidence codes: IEA electronic annotation

Genes annotated directly (1):
- RC3H1 (ring finger and CCCH-type domains 1): involved in, IEA

Further genes annotated to more specific terms (1):
FOXJ1

GO term: regulation of germinal center formation
Any process that modulates the frequency, rate, or extent of germinal center formation.
Identifier: GO:0002634
Parent terms: is a regulation of adaptive immune response based on somatic recombination of immune receptors built from immunoglobulin superfamily domains; is a regulation of anatomical structure morphogenesis
Regulates: regulates germinal center formation
Child terms with annotated genes: negative regulation of germinal center formation (2)
